TP53INP2
Homo sapiens, miEAA, miRTarBase mature

microRNAs (22):
- hsa-miR-1225-3p
- hsa-miR-6881-3p
- hsa-miR-4303
- hsa-miR-877-3p
- hsa-miR-6751-3p
- hsa-miR-638
- hsa-miR-1910-5p
- hsa-miR-629-5p
- hsa-miR-7978
- hsa-miR-6852-3p
- hsa-miR-27b-3p
- hsa-miR-3909
- hsa-miR-342-3p
- hsa-miR-3681-3p
- hsa-miR-133a-5p
- hsa-miR-1233-3p
- hsa-miR-138-5p
- hsa-miR-27a-3p
- hsa-miR-128-3p
- hsa-miR-1199-5p
- hsa-miR-216a-3p
- hsa-miR-6131
